dihydropyrimidine dehydrogenase deficiency
Mus musculus, Alliance of Genome Resources disease annotations

A purine-pyrimidine metabolic disorder that is an autosomal recessive metabolic disorder in which there is absent or significantly decreased activity of dihydropyrimidine dehydrogenase, an enzyme involved in the metabolism of uracil and thymine.

Identifier: DOID:14218
Synonyms: dihydropyrimidine dehydrogenase deficiencies; dihydropyrimidinuria; Dihydropyrimidinurias; dihydrouracil dehydrogenase deficiency; DPD Deficiencies; DPD Deficiency
Parent terms: is a purine-pyrimidine metabolic disorder
Evidence codes: IEA electronic annotation

Associated genes (2):
- Xrcc1 (X-ray repair complementing 1): implicated via orthology, IEA based on XRCC1 (Hsa)
- Dpyd (dihydropyrimidine dehydrogenase): implicated via orthology, IEA based on DPYD (Hsa)
